PMC8004706-biology-10-00247.nxml--List Of HSPs Up-Regulated In BC
Homo sapiens, Enrichr library Rummagene signatures

Study: PMC8004706
Set type: gene sets mined from supplementary tables of open-access papers
Resource: https://rummagene.com/

Labelled up (27):
- HSPA13 (heat shock protein family A (Hsp70) member 13)
- HSPA5 (heat shock protein family A (Hsp70) member 5)
- HSPA14 (heat shock protein family A (Hsp70) member 14)
- HSPD1 (heat shock protein family D (Hsp60) member 1)
- HSPA2 (heat shock protein family A (Hsp70) member 2)
- HSP90AB1 (heat shock protein 90 alpha family class B member 1)
- CCT5 (chaperonin containing TCP1 subunit 5)
- CCT6A (chaperonin containing TCP1 subunit 6A)
- HSP90B1 (heat shock protein 90 beta family member 1)
- HSP90AB3P (heat shock protein 90 alpha family class B member 3, pseudogene)
- CCT8 (chaperonin containing TCP1 subunit 8)
- CCT2 (chaperonin containing TCP1 subunit 2)
- HSPE1 (heat shock protein family E (Hsp10) member 1)
- HSP90B2P (heat shock protein 90 beta family member 2, pseudogene)
- HSPA9 (heat shock protein family A (Hsp70) member 9)
- TRAP1 (TNF receptor associated protein 1)
- CCT3 (chaperonin containing TCP1 subunit 3)
- HSPH1 (heat shock protein family H (Hsp110) member 1)
- HYOU1 (hypoxia up-regulated 1)
- CCT4 (chaperonin containing TCP1 subunit 4)
- HSPA1A (heat shock protein family A (Hsp70) member 1A)
- HSPA8 (heat shock protein family A (Hsp70) member 8)
- CCT7 (chaperonin containing TCP1 subunit 7)
- HSPA4 (heat shock protein family A (Hsp70) member 4)
- HSP90AA4P (heat shock protein 90 alpha family class A member 4, pseudogene)
- HSP90AA1 (heat shock protein 90 alpha family class A member 1)
- HSPA1L (heat shock protein family A (Hsp70) member 1 like)
